Set: ions
Species: Homo sapiens
Database: Harmonizome dataset GeneRIF Biological Term Annotations
Set type: biological term
Association: gene-biological term associations from literature-supported statements describing functions of genes
Measurement: association by literature curation

Genes (160):
ABCC2 ACAT1 ADAMTS13 ADCY6 ADRA1A ADRB2 ALDH1A1 ALKBH2 ANO2 APCS APEX1 APLP1 APP AQP1 ARG1 AS3MT ATP1A1 ATP1B1 ATP2A1 ATP2C2 ATXN3 BDNF CACNA1C CACNA1G CALB1
CCK CD38 CDK2 CFTR CHP1 CLCN5 CLDN16 CLDN3 COL10A1 COX17 COX17P1 CP CPSF3 CREB1 CRELD2 CRYAA CSNK2A1 DCLRE1C DUSP19 EEF2K EFHC1 EP300 F2 F2RL1 FAS
FEN1 FGF18 FKBP8 FLOT1 FOXO1 FTH1 FXYD1 GAST GJB2 GLRA1 GRIK2 GSN H2AX HBA2 HBB HPX HTN3 HVCN1 IAPP IGF1 IQGAP1 ITGAV ITPR3 KCNA3 KCNB1
KCNJ15 KCNJ2 KCNK1 KDM3A KIN KL KLK12 KLK8 KRT18 KRT8 MC1R MC4R METAP1 MMP13 MMP2 MPDZ MT1A MT2A MT3 MTF1 MYL6B MYO7A NEWENTRY NFKB1 NUCB1
NUCB2 NUDT5 ORAI1 P2RX4 PADI4 PARN PDE4D PDE5A PDK2 PHF2 PHLPP1 PHLPP2 PLG POLM PPM1K PPP2CA PPP2R3A PRNP PROC PRSS8 PTEN PTK2B PTPA PTPRB RALBP1
S100B SELENOP SLC11A2 SLC12A4 SLC12A5 SLC12A6 SLC12A7 SLC16A1 SLC16A4 SLC22A6 SLC31A1 SLC5A10 SLC9A1 SOD1 SORT1 SRR STIM1 TF THBS1 TIMM50 TNFRSF11B TNFSF11 TOP1MT TOP2A TP53
TRPA1 TRPC1 TRPM2 TRPM3 TRPM7 TRPV6 UCP3 VIM VWF YY1
